# immunodeficiency 100

Organism: Homo sapiens
Source: Rat Genome Database disease ontology annotations
Evidence codes: IAGP association of genotype and phenotype

A primary immunodeficiency disease that is characterized by onset of respiratory insufficiency due to pulmonary alveolar proteinosis in the first months of life and that has material basis in heterozygous mutation in the OAS1 gene on chromosome 12q24.

Genes annotated directly (1):
- OAS1 (2'-5'-oligoadenylate synthetase 1): IAGP from ClinVar; IAGP from OMIM; IAGP from ClinVar PMID:15732009; 2 more

Identifier: DOID:0061070
Synonyms: IMD100; immunodeficiency 100 with pulmonary alveolar proteinosis and hypogammaglobulinemia; PAPHG; PULMONARY ALVEOLAR PROTEINOSIS WITH HYPOGAMMAGLOBULINEMIA
Parent terms: is a autosomal dominant disease; is a respiratory failure; is a agammaglobulinemia; is a Leukocytosis; is a Splenomegaly
